Organism: Schizosaccharomyces pombe
Source: PomBase single-locus phenotype annotations

Genes whose perturbation gives this phenotype (8):
- any1 (arrestin-related substrate adaptor Any1): any1delta (deletion, microscopy) PMID:23813957
- dsc1 (ubiquitin-protein ligase E3): dsc1delta (deletion, cell growth assay) PMID:25918164
- dsc2 (Dsc E3 ligase complex subunit Dsc2): dsc2delta (deletion, cell growth assay) PMID:25918164
- fsv1 (SNARE Stx8): fsv1delta (deletion, microscopy) PMID:33788833
- gpp74 (VPS74p family protein): gpp74delta (deletion, microscopy) PMID:32918581
- spo14 (GDP/GTP exchange factor Spo14): spo14-B221 (nucleotide_mutation, Not assayed or wild type, microscopy) PMID:12631727
- tor2 (TORC1 serine/threonine protein kinase Tor2): tor2-ts6 (amino_acid_mutation, Not assayed or wild type, microscopy) PMID:23813957; tor2-ts10 (amino_acid_mutation, Not assayed or wild type, microscopy) PMID:23813957
- ubp5 (ubiquitin hydrolase Ubp5): ubp5delta (deletion, microscopy) PMID:20838651

Phenotype: normal protein localization to Golgi apparatus
A cell phenotype observed in the vegetative growth phase of the life cycle in which the localization of a protein to the Golgi apparatus is normal (i.e. indistinguishable from wild type).
Identifier: FYPO:0002332
Synonyms: normal protein localisation to Golgi apparatus; normal protein localization to Golgi apparatus during vegetative growth
Parent terms: is a normal protein localization during vegetative growth
